Organism: Mus musculus
Source: miEAA, GO Annotations indirect mature

microRNAs (8):
- mmu-let-7b-5p
- mmu-miR-124-5p
- mmu-miR-129-5p
- mmu-miR-17-5p
- mmu-miR-1892
- mmu-miR-1b-3p
- mmu-miR-200c-3p
- mmu-miR-741-3p

microRNA set: neural plate morphogenesis (GO:0001839)
